Organism: Homo sapiens
Source: Harmonizome dataset DisGeNET Gene-Disease Associations
Set type: disease
Association: gene-disease associations curated from genetic association studies
Measurement: genetic association by data aggregation from genome-wide association and other genetic association studies

Genes (1226):
GLI2 EIF4A3 MAP2K1 TRIM32 PDE11A UBA5 CCDC22 IFT80 TBX3 SLC26A2 VPS53 PGM1 PGAP1 TRMT10A GALNS RPL5 MYMK PGM3 LMNA IGSF1 TXNL4A DRD2 NEUROG3 HDAC4 FGD1
COL1A1 DNAJC21 MCM4 DHDDS DMXL2 RAD51C DSG4 NUP107 SULT1E1 OTUD6B AQP2 MMP14 SLC39A1 ALDH18A1 TGFB3 FLII MKKS PRDM16 ADAMTS10 DKC1 NOG GJB3 HNF1A RIT1 RPS7
WDR11 POR SP7 COMP COL3A1 IGF2 SST RPS15A THRA RPL15 CEP290 SEC24C DPP6 RPL18 VCP CDKN3 DPH1 HELLS PNPLA6 TRRAP RPS29 SLC39A2 PHF6 OSTM1 RB1CC1
ASPNAT PAM16 ERCC8 PAPPA2 RSPRY1 ACTA1 MYH7 CEP164 ERCC5 GRIA4 LIMK1 KMT2B EIF2AK3 ITCH NAT10 POLD1 POLR3A INSR RRAS RNF113A EFL1 PQBP1 MDK NIN IFT172
TRAPPC14 GHR AMER1 ATRX NLRP3 AGL BPNT2 TGFB1 SOST PEX11B DYNC2I2 SUFU COG4 RPS19 ASPM SLC39A4 KIAA0753 PCNT COLEC10 RASA2 AIMP2 GTF2E2 WASHC4 ENPP1 GINS1
BRAF TTN GNPTAB NAA10 PAPSS2 NCAPD2 CEP152 RPS27 TRIP13 MARS2 GJB6 RAB3GAP1 RUNX2 GRM1 GAPDH MT-CO2 IGF2BP3 SHH LONP1 GRIN2D CTBP1 HHIP SMARCC2 LOXL3 FMR1
POLA1 EHHADH RERE RPL13 KAT6B RPL11 MRAS CREBBP FANCM CNKSR2 CYP2B6 NIPAL4 NR1D1 GLUD1 B3GAT3 WDR4 CYP17A1 DYNC1I2 MEIS2 CUL7 ITGA7 CDK5RAP2 MAPRE2 FGF8 NDUFB11
BLVRB ADIPOQ POP1 TRAIP ADAMTSL2 ACTL6B LAS1L GABRG2 BRD2 ERCC2 MECP2 PTCH1 SMPD1 NALCN LIPN SMOC1 RTTN PNPLA1 XRCC4 COL9A2 PTDSS1 COL11A1 PAX1 WNT5A PEX16
FBXL3 GJB4 NDE1 FUCA1 PROKR2 ERCC4 TGIF1 PEX1 SOX4 GUSB RAC1 NCAPD3 HIP1 RPS24 MT-ND5 XYLT1 DONSON PEX26 PRL UFD1 SLC20A1 TINF2 PCCB STXBP1 TBX15
PTEN DYM PPP4R2 SEC61A1 ZBTB18 SMARCE1 LTBP2 HPRT1 PEX10 BBS1 AP3B2 IFT140 AP4E1 GHSR BBIP1 NPAP1 SPART BBS10 OCRL NAPSA SOX9 GNPTG RLIM DIS3L2 MMP9
MED12 SCN8A SLC39A13 COX4I1 GK ECE1 TMEM216 CTNND2 CCND1 NCAPG PTPN22 EDNRB FANCF TFAP2A MAP4 ALPP AVPR2 PHC1 FOXH1 KATNB1 IGFBP1 SLC39A8 SYNJ1 SZT2 EVC2
CDSN IHH NXN COASY CACNA1A MLYCD FOXE1 BCR PAX6 ORC6 GPD1 ZBTB16 NSUN2 ERF GPC3 ARID1A MMP2 RUNX1 MT-ND4 CSF2RA TPM3 UBE2T KITLG CAV1 ACAN
COL11A2 NIPBL LHX3 DSTYK RSPH9 INVS CTSA TCTN3 PHGDH PHPT1 GCH1 SETD2 ASAH1 FUT8 RAP1B BCL2 LZTR1 FLNA FSHB COL10A1 ASL SMAD4 POU1F1 SLC37A4 CYB5A
LEP CERS3 ESS2 ORC4 SOX11 HACE1 MCM5 HERC2 ABCB6 MAD2L2 HGH1 GATA4 NBPF1 SLPI FGF23 GRIA3 CD38 CTDP1 SEMA3A CTC1 ARL6 QRSL1 DDRGK1 NR5A1 IGF1
PEX14 SIX6 P4HB ADAT3 TRAK1 COL27A1 CACNA1B NBAS LSR TRIP11 SLC4A4 COL5A2 PPM1D SNCA STAT3 TRPS1 PHKA2 EBP EP300 IFT52 GRHL2 SEC24D GMPPA SLC2A2 IGF1R
HMGB3 STIL ANTXR2 SATB2 DNMT3A CLIP2 STAT5A RBBP8 TWIST2 SMARCA4 TBPL1 ADNP TRAPPC6B PROP1 SMARCA2 RIPPLY2 ATRIP CEP57 SETD5 SPECC1L RPS10 SEC23B SNAP29 NRTN RREB1
ACTB ITGB6 MCM2 KALRN BBS12 PLK4 KDM1A EMG1 SRY NKX2-5 TBX6 AGA NRAS OGDH ACER3 VAC14 ZBTB38 AP4B1 SHOX FZD2 SIL1 LFNG BCOR ZMPSTE24 HBA1
SLC25A24 AP4M1 SRCAP RDH11 NDN LIFR EIF4E MAP3K7 PRMT7 ATRNL1 CYP27B1 HNRNPH2 RPL26 BTK SMARCB1 PEX13 TRIM37 RNF216 FANCD2 HESX1 FGF13 TRPV4 NSMCE2 LHX1 SNRPB
AMMECR1 CUL9 RECQL4 COL9A1 NEK1 HYAL1 MUC1 UFSP2 RPS23 FAM20C NBEA WRN BUB3 PRPS1 SAMHD1 NCAPG2 SF3B4 TAF13 ATP8B1 CNP DNAJC3 DIRAS3 ORAI1 SLC7A7 COL5A1
LAMTOR2 SDCCAG8 PTPN11 GDNF WDPCP SEMA3E ADA2 CWC27 SEPTIN9 COG7 LEMD3 G6PC1 MBTPS2 SNRPN AASS BPTF GMNN PYCR2 MYL2 INPPL1 GM2A MOSPD1 GNAS KIF15 SOX2
VTA1 SPRED2 CHD2 CFAP410 DDB2 ATPAF2 PYGL MTR POMC PIK3C2A BBS9 SMC1A BBS7 FIG4 GABRB2 CYP11B1 GSS CTCF PUF60 SOS1 MT-CO1 GP1BA PAX7 TAB2 ATP6V0A2
ATP8A2 TBC1D20 CRKL CA2 ALOXE3 TSHR WDR81 BUB1B SMS USP9X F10 ATG7 NHP2 CDC45 ATP6V1E1 GPC4 PIK3R1 TUBB DUOX2 SOAT1 DYRK1A LARP7 BBS2 PTHLH ZBTB24
MAP3K8 DCHS1 AAAS TGM1 FGFR3 CCNQ VPS13B F2R LTBP3 MBTPS1 NFKB1 SHPK AHSG HBA2 RTEL1 SIX2 POC1A CDKN2A A2ML1 C1R ESCO2 FGF12 IDUA ECEL1 CYP26C1
KIF23 VCAM1 CEBPZ FSHR SEMA3D EPHB2 BANF1 SLC35C1 NBN CHRNG HSD11B2 HCN1 PTH1R CHSY1 BBS4 GZF1 HCCS CRIPT KDM3B KIF7 RB1 SLC2A1 FAS DMP1 STS
CDK10 DLL3 DHCR24 ALPL BMP15 TLK2 NKX2-1 SERPINH1 PEX3 DACT1 EFTUD2 GTF2H5 OBSL1 CCL27 GABRD BDNF NOTCH3 GLA ARSB FANCA NPPC IFT27 ADAMTS2 RPS17 NEU1
DRD1 PLP1 UBR1 PAG1 PEX19 GBA1 NEXMIF NTRK2 HLA-DQA1 COX7B IFIH1 TBL1XR1 AMPD2 EXT2 ABL1 SYNGAP1 TP53RK KMT2A CEP135 HACD1 JMJD1C IARS2 DUOXA2 COA3 INPP5K
TIMP3 HYOU1 F9 PYCR1 TH FLI1 IL23A LCORL PPP4R3B GYS2 RPS6KA3 GCG C1S HLA-DQB1 KCNAB2 ATR COL9A3 CDON PEX2 HAPLN1 DYNC2H1 ALDOA HOXB2 MAP3K20 TAF6
OTX2 REG1A NPAS4 CHCHD10 ERCC6 DEAF1 SLC5A5 TBCE BRCA2 SLC6A8 HNRNPU TG KDSR SLC52A2 TECPR2 MPV17 CCDC8 KDM6A CSGALNACT1 FAM149B1 SOX3 SDHA SCN3A ALDH3A2 TTC21B
LMX1B GATA1 CYP19A1 NPR2 SAMD9 SH2B1 FGF2 TBX1 TP53 HIRA LRP5 RAD21 BRCA1 UROC1 ARX PTRH2 CRIPTO COPB2 POLR1A GFPT1 HHAT ARSL KIF1C EGR3 RAF1
RMND5B CASK FARSB GJB2 UROS TERT EPHA4 POGZ H1-3 XRCC2 WWOX FGFR2 SDHAF1 SEMA3C HNRNPA2B1 CPLX1 IL3 SOHLH1 IQSEC1 CEP120 NR1I2 DMD TGDS BMPR1A BRF1
COL2A1 CYP2C18 THOC2 CIT TPO SOS2 HLA-DRB5 IYD BAZ1B WT1 HNF4A RPL35 PEX12 EXOSC2 SLC29A3 MAF TUBGCP4 SDR9C7 SEMA5A SHOC1 RAD51 CCN1 MT-ATP6 UFC1 CDCA7
VLDLR SIRT6 RET ERCC3 ACP5 VDR ADAMTS17 MT-CO3 WRAP53 NSD1 CD96 MT-ND6 POLE STIM1 ALOX12B BLM HOXD13 SHOC2 PLOD2 KLF1 HNF1B GLE1 SECISBP2 TPM2 LIG4
WIPI2 ESR1 ARVCF RFC2 PPP2R3C PDE6D COG5 DVL1 PUM1 SOD1 MCM9 TUBB2B EXOC6B KIF22 CLMP HDAC8 PHKB CASR IFT57 ANK1 MTHFS MCL1 PLEC CEP63 PDE4D
KDM5C NECAP1 IGFALS ORC3 FGFR1 AVP CDC6 CDKN1C SIRT1 GTF2IRD1 WNT7A MFSD2A STRA6 REN TUBGCP6 SON ELN WNK4 DVL3 CSF2 SPRTN GBF1 ARV1 RNASEH2A AFF2
KIF14 EXT1 CSH2 CYP2C19 KNL1 IFITM5 CLCN7 SDS SKI CCL18 FAM111A FN1 OSGEP HSPG2 TMCO1 DGCR8 PCYT1A FBN1 ABHD12 FANCG CPLANE1 CA8 COL6A2 PAX8 FGFRL1
HRAS ATP7A MPL ROS1 CDH3 SLC13A5 ADAR ARID1B SLC10A7 PDLIM3 SOX21 CDKN2D PUS7 SPARC TNNT3 CHST3 TUBB4A TBL2 DNM1 KCNC3 FANCE GLI3 XPA CLTC WDR19
SLCO1B3 PMPCA RAB3GAP2 RNPC3 PNPLA2 SLC19A2 SASS6 ASRGL1 GAS1 TOP3A SLC35A2 DYNLT2B YME1L1 SUMF1 TNNI2 BMP2 PIK3CA GJA1 PHKG2 RPS28 CHD4 SKIC2 NODAL BEST1 PEX7
DDOST GLB1 RIN2 CYP2R1 PEX5 SBDS SALL1 WDR62 FANCL CKAP2L MEGF8 SHROOM4 PDE8B DHCR7 ARID2 DPF2 PHEX STAG2 TONSL ERCC1 SIN3A SPINK5 IKBKG IFT43 MBD5
TBX4 NPHP3 TYRP1 MCTP2 ATP5F1D MLXIPL HES7 FANCI PARN PDE3A WNT4 BMPR1B NOP10 ODC1 MYH3 NLRC4 ZFY DYNC2I1 ANKLE2 GPT SLC6A3 COMT LARGE1 NELL1 MKS1
KCNJ1 TBC1D23 NUS1 SLC38A2 GH1 ATP6V1H CDK6 SDHB GDF5 TBX2 RSPH4A RFT1 UBE3A ARNT2 EIF4G1 MRE11 HMGA2 GRIN2A BRIP1 GSC TSR2 CLCN4 MRPS22 FLCN DNA2
PEX6 IDH1 KLLN MAGEL2 KMT2D TBX22 MKRN3 LZTFL1 RPL10 RNF168 SLC12A1 FAT4 WDR73 KCNA2 MGP LAGE3 TMEM165 PCLO CCN6 PTH DNMT3B CANT1 ANKRD11 ABCB11 CASP8
DDHD2 SELENON YWHAG CFAP418 CLCN5 LEPR IFT54 TP63 KAT6A ASXL1 PCNA PRKAR1A PALB2 ABHD5 CHD7 TNFRSF11A GTF2I ANTXR1 IQCB1 TRH CTSK NF1 MMP13 FHL1 LHX4
RPL27 OSR1 SIX3 IDH2 MAP2K2 IGBP1 PPP1R15B CPAP KRAS DLL1 SULT2B1 SEC23A GORAB TTC8 RAI1 MVK PPP1CB FANCC L1CAM CYP4F22 LETM1 IDS IQSEC2 PARS2 ABCA12
MCPH1 SLC6A19 KISS1R SDHC SDHD NFE2L2 ZBTB20 ROR2 ZC4H2 CENPE ALMS1 SLC34A1 BGN EEF1A2 RPL35A ATP6V1A SALL4 EFNB1 FIGLA SERPINA7 SMPD3 NPHP4 EYA1 EPG5 LMBR1
DIAPH1 STC1 ZIC2 RFWD3 AP4S1 ORC1 RNASEH2C HOXA5 SLC1A2 ACD XPC ATM MT-ND1 STX16 COL1A2 HSD17B4 AKT1 RETN CYP2C9 CYFIP2 SIM1 TMEM67 F8 SCN4A KCNA4
AFF4 PCCA RAB23 H6PD AARS1 BBS5 PSMC3IP AP1S2 HAAO GCK KCNB1 MSTO1 TRAPPC11 STAT5B DGCR2 CTNS B4GALT7 INTU SRP54 VPS13A RNASEH2B ROBO1 SLX4 NOTCH2 PPP3CA
PREPL SLC26A4 OFD1 TGFBR2 HSPA9 CRYL1 WNT1 GHRHR SKIC3 FKBP10 BUB1 SLC4A1 TWIST1 AUTS2 CHRNA7 DYNC2LI1 CSH1 WASHC5 KIFBP IL3RA KIF11 HNRNPA1 RPS26 UBE3B NPHP1
MYH8 TPRKB PORCN SPIDR GP1BB RAB18 UGDH DISP1 MESP2 HCFC1 TNFRSF11B CUL4B EPHA3 FLNB PIEZO2 ROGDI ZNF148 B3GALT6 NSD2 NFIX TREX1 RAD50 RBM28 WDR35 MGAT2
RMND5A RAP1A SLC34A3 SUCLA2 HUWE1 MSMO1 IGFBP3 GHRH CDT1 POLR3B GPR161 KATNIP MAPK1 SMC3 STAC3 PRKACA NUP133 EDN3 TTI2 AR STAT1 DGCR6 ATP6V1B2 FANCB USB1
PPA1

Set: Dwarfism
Link: https://www.disgenet.org/browser/0/1/0/C0013336
